Disease: Azoospermia
Species: Homo sapiens
Database: Comparative Toxicogenomics Database
Identifier: MESH:D053713

Therapeutic target genes (1):
- ALB (albumin): PMID 27289041

Marker or mechanism genes (4):
- BCL2 (BCL2 apoptosis regulator): PMID 20610805
- CFTR (CF transmembrane conductance regulator): PMID 10856487
- MIR506 (microRNA 506): PMID 27107421
- SYCP3 (synaptonemal complex protein 3): PMID 14643120
